microRNA set: GO0010629 negative regulation of gene expression
Species: Rattus norvegicus
Database: miEAA, miRWalk GO mature

microRNAs (6):
rno-miR-133a-3p, rno-miR-1-3p, rno-miR-133b-3p, rno-miR-30c-5p, rno-miR-208a-3p, rno-miR-214-3p
